# zymogen granule membrane

Organism: Homo sapiens
Source: Harmonizome dataset GO Cellular Component Annotations 2025
Set type: cellular component
Association: gene-cellular component associations from curated gene annotations
Measurement: association by literature curation

The lipid bilayer surrounding a zymogen granule. (Gene Ontology, GO_0042589)

Genes (7):
VAMP2, SLC30A2, TMED10, TMED2, GP2, CUZD1, DMBT1

Link: http://amigo.geneontology.org/amigo/term/GO:0042589
